Disease: Methylenetetrahydrofolate reductase polymorphism
Species: Homo sapiens
Database: DisGeNET, all sources
UMLS: C2721734
Class: Disease or Syndrome

Score 0.1 to 0.3 (1):
MTHFR

Score below 0.1, mostly text-mined (8):
- F2 (coagulation factor II, thrombin)
- CDKN2A (cyclin dependent kinase inhibitor 2A)
- DHFR (dihydrofolate reductase)
- F5 (coagulation factor V)
- G6PD (glucose-6-phosphate dehydrogenase)
- TP53 (tumor protein p53)
- TYMS (thymidylate synthetase)
- H3P10 (H3 histone pseudogene 10)
